Phenotype: resistance to chemicals: decreased (sphingosine(1+))
Species: Saccharomyces cerevisiae S288C
Database: Saccharomyces Genome Database phenotype annotations
Parent terms: is a resistance to chemicals: decreased

Genes whose perturbation gives this phenotype (2):
- DPL1 (sphinganine-1-phosphate aldolase DPL1): null, classical genetics, Similar results seen with dihydrosphingosine PMID:22633490
- HFD1 (hexadecenal dehydrogenase): null, classical genetics, Similar results seen with dihydrosphingosine PMID:22633490
